Dibasic aminoaciduria 1
Homo sapiens, Enrichr library Rare Diseases AutoRIF ARCHS4 Predictions

Set type: genes associated with a disease
Resource: https://amp.pharm.mssm.edu/geneshot/

Genes (200):
SLC51B KHK DGAT1 CIDEB CNDP2 LGALS2 SLC5A9 OAT CCL15-CCL14 GSTA1 CYP2J2 CORO2A TDP2 SCIN CUBN UNC5CL ANPEP MALL CES2 GDA REG3A GGT6 MOGAT2 MYO7B SLC9A3
LCT HSD17B11 SMIM24 GBA3 SLC3A1 SELENOP PTPRH SPINK4 SLC6A19 CYP2C18 MEP1B TMEM236 CLDN15 FABP6 TMEM253 OTC EPCAM ACSL5 TUBAL3 PLA2G12B GUCY2C SLC15A1 ERICH4 MALRD1 SLC23A1
SLC1A1 MEP1A ISX SLC39A5 C11orf86 ITLN2 MISP FUT3 IL22RA1 PRR15L HHLA2 PCK1 UGT2A3 CDHR2 MGAM LRRC19 ACE CLRN3 KCNJ13 C17orf78 TKFC CCL25 AOC1 SLC46A3 TM4SF20
TM6SF2 ENPEP CDX2 MUC3A PLS1 MS4A18 MUC17 MGAM2 ALPI SLC13A2 SLC5A12 MAOA VILL CDHR5 DPEP1 PRSS8 NAALADL1 SLC10A2 MYO1A KRT20 RBP2 ENPP7 PCK2 ZG16 APOA4
GSDMB SLC67A1 ANO9 PEPD TSPAN8 NHERF4 SECTM1 MTTP TMEM252 PLCB3 SDCBP2 USH1C CLCA1 FAM3B BTNL8 MGAT4A ENTPD8 PPP1R14D HEPH HKDC1 MTMR11 FCGBP CLDN7 ACE2 PRAP1
CDH17 BAIAP2L2 MS4A10 MUC13 GNA11 EPS8L3 GUCA2A PBLD DEFA6 ALDOB GPA33 CREB3L3 LGALS4 PLB1 CYP4F2 SLC5A1 GUCA2B SMPD3 BCL2L15 CDX1 UGT1A5 VDR SOWAHA SLC13A1 C1orf115
PLEKHG6 HNF4G SLC23A3 NR1H4 CGN DPP4 SLC6A20 SLC5A11 PHGR1 GPR160 B3GALT5 AMN ANKS4B DEFA5 AKR7A3 VIL1 FAM151A XPNPEP2 DHRS11 TMIGD1 TCN2 TRPM6 OLFM4 SLC7A9 APOBEC1
DMBT1 CYP4F12 INAVA CHP2 TMEM82 SULT1A4 BTNL3 REG4 NLRP6 ABCG2 FUT6 ADTRP HSD11B2 LRRC66 NAT2 SLC28A1 SI CPO ADAMDEC1 PRR13 NR1I2 ADGRG7 FABP2 SULT1A2 PLA2G2A
